positive regulation of trophoblast cell migration
Homo sapiens, Harmonizome dataset GO Biological Process Annotations 2025

Any process that activates or increases the frequency, rate or extent of trophoblast cell migration. (Gene Ontology, GO_1901165)

Link: http://amigo.geneontology.org/amigo/term/GO:1901165
Set type: biological process
Association: gene-biological process associations from curated gene annotations
Measurement: association by literature curation

Genes (7):
C1QBP, VEGFA, AGO2, APELA, ACVR1B, SMURF2, SYDE1
